Periventricular cysts
Homo sapiens, DisGeNET, all sources

UMLS: C1839858
Class: Finding

Score 0.1 to 0.3 (9):
CTBP1, GLUL, LETM1, OCRL, WHCR, NSD2, CPLX1, FGFRL1, LIPT2
